# N-acylphosphatidylethanolamine-specific phospholipase D activity

Organism: Candida albicans SC5314
Source: Gene Ontology annotations
Aspect: molecular function
Evidence codes: IBA biological aspect of ancestor; IEA electronic annotation

Catalysis of the reaction: an N-acyl-1,2-diacyl-sn-glycero-3-phosphoethanolamine (NAPE) + H2O = an N-acylethanolamine (NAE) + a 1,2-diacyl-sn-glycero-3-phosphate + H+.

Genes annotated directly (1):
- CAALFM_C100470CA (N-acetylphosphatidylethanolamine-hydrolyzing phospholipase D): enables, IEA; IBA

Identifier: GO:0070290
Synonyms: N-acyl-phosphatidylethanolamine-specific phospholipase D activity; NAPE-specific phospholipase D activity
Parent terms: is a D-type glycerophospholipase activity
